Organism: Homo sapiens
Source: ChEA3 tissue library, skin
Content: genes co-expressed with the factor in samples of this tissue

Co-expressed genes (300):
ATXN7L3, ZNF777, STRN4, FZR1, ZNF205, DVL1, NFKBIL1, STK11, HSF1, AGAP3, FKBP8, LEMD2, ERF, ZNF787, SBF1, ZNF598, SCRIB, LONP1, NELFB, CDK16, ATF4, CDC34, ARHGEF18, MAP2K2, FBXL19,
CNOT12, PWWP2B, GIPC1, TMEM102, SLC75A1, SCAF1, ZNF653, MID1IP1, REXO1, TRABD, MAP7D1, GNB2, UPF1, KLF16, RABL6, TRAF7, CEP170B, RAB35, SND1, SESN2, AXIN1, CAPN1, RNF187, SENP3, SH3BP1,
CSNK1G2, MICALL1, PLXNB2, FOXK2, ZBTB45, EEF2, GSK3A, PACSIN3, DAPK3, RNF40, UBE2J2, SMG5, BAG6, MGAT4B, MTA2, DGKZ, PPP6R1, AGRN, TSSK6, NFE2L1, TMEM63B, APH1A, CPTP, STUB1, YKT6,
EPHB4, ARL8A, DDX54, PI4K2A, SREBF2, DNAJC5, ATP13A2, CHTF8, TMEM250, TTLL12, MOGS, MAF1, STARD3, ALDH4A1, FLII, FBRS, EVI5L, PPP4C, SF3A2, PPP2R5B, PES1, TMEM259, VPS37C, CDC42EP1, PFKL,
PRCC, RAD23A, WDTC1, TSC22D4, KLC2, SLC3A2, MTA1, ZNF524, ADAM15, SRC, ZC3H3, KDM5C, CORO1B, RNF126, SGTA, TLE5, TMUB1, ZDHHC18, DAZAP1, SLC1A5, H1-10, RELA, HGS, SGSM3, ESRRA,
EPS8L2, MAPKAPK2, BSG, GRK6, INTS1, HOMER3, ARF5, ARRDC1, UBAP1, UBALD1, TPD52L2, PHRF1, HDGF, AKAP8L, GPC1, KCTD5, CLPTM1L, TOLLIP, TNIP1, RNF167, PPP1R9B, MINK1, RALY, AP2A1, ZNF865,
TBC1D9B, DDRGK1, PIAS4, SHMT2, OTUD5, U2AF2, MARK4, RIC8A, LRRC73, PRKCSH, BTBD2, ATAD3A, DLST, SZRD1, FURIN, USF2, RBCK1, AAMP, ABHD8, MARK2, MAZ, UBE2M, BCR, OPLAH, STX5,
CLSTN1, CES2, PTPA, PYGO2, CSNK1E, INO80E, PNPLA6, CDC37, VASP, AKT1S1, SIN3B, CHMP1A, RHOT2, PLCB3, ZMYND19, GDI1, USP19, EFNB1, COPE, SLC52A2, HSPB1, UBA1, PAQR4, BCL2L1, RANGAP1,
DAB2IP, AARS1, ARHGDIA, H1-0, FSCN1, MIB2, TMEM129, IRF2BP1, HIRA, MBD3, DNAJB2, SMARCD1, CIC, TMEM184B, RAB1B, DCAF15, SMARCB1, CIZ1, KCTD17, ANAPC2, SCAP, SPATA2L, PTBP1, UBE2Z, DHX34,
GTPBP1, RPS6KA4, TAOK2, LSM14B, CLUH, GNL1, SSH3, MARS1, RTN4R, TMBIM1, PRRC2A, GMEB2, FPGS, TBL3, ZNF710, EPN1, BCL9L, ZBTB22, PIEZO1, SEMA3F, AP3D1, RP11-2C24.9, DGCR2, NEURL4, ATXN2L,
CD2BP2, RP11-343C2.11, PPDPF, SDF4, MFN2, PLEKHM2, KHNYN, CRTC2, AP1S1, P4HB, NSMF, KIF1C, MEPCE, XAB2, RAB5C, ADAT3, KRABD3, CTDNEP1, GNA15, GTF3C5, ATG4D, VARS1, CARM1, BAHD1, OGFR,
TP53I13, NCLN, RBM42, PSMD3, DOHH, MED25, STXBP2, ZFTRAF1, SCYL1, CBLC, SLC9A1, TAF6L, NIBAN2, ELK1, BAIAP2, BAP1, GUK1, CALM3, MLF2, TBKBP1, ENTPD6, GRINA, RING1, GRK2, GIT1

Transcription factor: ZNF282 (zinc finger protein 282)
